Relations of Homo sapiens NAP1L2 in MSigDB transcription factor motif sets, through Pathway Commons

NAP1L2 has its expression controlled by ATF2; E4F1; MAFG; MAZ; NFE2L1; PBX1; POU2F1.